Relations of Homo sapiens ING5 in curated interaction databases, through Pathway Commons

ING5 interacts with ABAT (BIND) [PMID 15383276]; ADPRH (BIND) [PMID 15383276]; ADSS2 (BIND) [PMID 15383276]; ALAS2 (BIND) [PMID 15383276]; ALPL (BIND) [PMID 15383276]; APC (IntAct/BioGRID) [PMID 20936779]; APLP1 (BIND/BioGRID) [PMID 15383276]; ARFIP2 (IntAct/BioGRID) [PMID 25416956]; ASXL2 (BioGRID) [PMID 16387653, 18794358, 24981860, 26496610, 33961781]; BARD1 (BIND/IntAct/BioGRID/HPRD) [PMID 15383276]; BEX3 (IntAct/BioGRID) [PMID 32296183]; BRD1 (IntAct/BioGRID) [PMID 16387653, 24981860, 27142060, 31753913, 33961781]; BRD8 (BioGRID) [PMID 33961781]; BRPF1 (IntAct/BioGRID) [PMID 16387653, 18794358, 24981860, 32296183, 33961781]; BRPF3 (IntAct/BioGRID) [PMID 16387653, 24981860, 31753913, 33961781]; C3orf62 (IntAct/BioGRID) [PMID 25416956]; CAAP1 (BioGRID) [PMID 33961781]; CAPZB (BioGRID) [PMID 35271311]; CBY2 (IntAct/BioGRID) [PMID 32296183]; CCDC112 (BioGRID) [PMID 33961781]; CCDC33 (BioGRID) [PMID 25416956]; CCDC85B (BioGRID) [PMID 33961781]; CCDC85C (BioGRID) [PMID 33961781]; CCHCR1 (IntAct/BioGRID) [PMID 32296183]; CDCA7L (IntAct/BioGRID) [PMID 25416956].
ING5 interacts with CDK2 (BioGRID) [PMID 25860957]; CDKN1A (IntAct/BioGRID) [PMID 21900206]; CEP126 (IntAct/HPRD) [PMID 15383276]; CEP44 (IntAct/BioGRID) [PMID 25416956]; CNBP (BioGRID) [PMID 24981860]; CSNK2B (BioGRID) [PMID 35271311]; CTR9 (IntAct/BioGRID) [PMID 26496610]; DEUP1 (IntAct/BioGRID) [PMID 25416956]; DISC1 (IntAct) [PMID 31413325]; DMAP1 (BioGRID) [PMID 33961781]; EP300 (BIND/BioGRID/HPRD) [PMID 12750254]; EP400 (BioGRID) [PMID 33961781]; EPC1 (BioGRID) [PMID 33961781]; EPC2 (BioGRID) [PMID 33961781]; FAM118B (IntAct/BioGRID) [PMID 21900206]; GCSH (IntAct/BioGRID/HPRD) [PMID 16169070]; GGA1 (IntAct/BioGRID) [PMID 32296183]; GLE1 (IntAct) [PMID 32814053]; GRIPAP1 (IntAct/BioGRID) [PMID 32296183]; H2AZ1 (BioGRID) [PMID 35271311]; H2BC21 (BioGRID) [PMID 35271311]; H2BC9 (IntAct/BioGRID) [PMID 30021884]; H3-3A (BioGRID) [PMID 36089195]; H3-3B (BioGRID) [PMID 36089195]; H4C1 (BioGRID) [PMID 30804502].
ING5 interacts with H4C11 (BioGRID) [PMID 30804502]; H4C12 (BioGRID) [PMID 30804502]; H4C13 (BioGRID) [PMID 30804502]; H4C14 (BioGRID) [PMID 30804502]; H4C15 (BioGRID) [PMID 30804502]; H4C16 (BioGRID) [PMID 30804502]; H4C2 (BioGRID) [PMID 30804502]; H4C3 (BioGRID) [PMID 30804502]; H4C4 (BioGRID) [PMID 30804502]; H4C5 (BioGRID) [PMID 30804502]; H4C6 (BioGRID) [PMID 30804502]; H4C8 (BioGRID) [PMID 30804502]; H4C9 (BioGRID) [PMID 30804502]; HAP1 (BioGRID/HPRD) [PMID 15383276]; HGS (IntAct/BioGRID) [PMID 25416956, 32296183]; HMGA1 (BioGRID) [PMID 35271311]; HMGN5 (BioGRID) [PMID 35271311]; HTT (IntAct/BioGRID) [PMID 23275563, 32814053]; ICA1 (IntAct/BioGRID) [PMID 25416956]; IKZF3 (IntAct/BioGRID) [PMID 25416956]; INCA1 (IntAct/BioGRID) [PMID 21750715]; ING4 (BioGRID) [PMID 24981860]; JADE1 (IntAct/BioGRID) [PMID 16387653, 19187766, 22144582, 24981860, 33961781]; JADE2 (IntAct/BioGRID) [PMID 16387653, 21516116, 24981860, 25416956, 26186194, 28514442 and 3 more]; JADE3 (IntAct/BioGRID) [PMID 16387653, 24981860, 33961781].
ING5 interacts with JAZF1 (BioGRID) [PMID 33961781]; KAT5 (BioGRID) [PMID 33961781]; KAT6A (IntAct/BioGRID) [PMID 16387653, 18794358, 24981860, 26496610, 33961781]; KAT6B (IntAct/BioGRID) [PMID 16387653, 24981860, 33961781]; KAT7 (IntAct/BioGRID) [PMID 16387653, 17954561, 24981860, 27270040, 28514442, 33961781]; KIF1B (IntAct) [PMID 32814053]; KRT40 (IntAct/BioGRID) [PMID 25416956]; KRTAP10-7 (IntAct/BioGRID) [PMID 25416956]; KXD1 (IntAct/BioGRID/HPRD) [PMID 16189514, 32296183]; LMNB2 (BioGRID) [PMID 33961781]; MBIP (IntAct/BioGRID) [PMID 25416956]; MBTD1 (BioGRID) [PMID 33961781]; MCM2 (BioGRID) [PMID 16387653]; MCM4 (BioGRID) [PMID 16387653, 33961781]; MCM6 (IntAct/BioGRID/HPRD) [PMID 16189514, 16387653, 33961781]; MCMBP (BioGRID) [PMID 33961781]; MEAF6 (IntAct/BioGRID) [PMID 16387653, 18794358, 24981860, 28514442, 33961781]; MEST (IntAct/BioGRID) [PMID 21900206]; MIS18BP1 (BioGRID) [PMID 27270040]; MORF4L1 (BioGRID) [PMID 33961781]; MOV10 (BioGRID) [PMID 22658674]; MRGBP (BioGRID) [PMID 33961781]; NAIF1 (BioGRID) [PMID 33961781]; NAV2 (IntAct/BioGRID/HPRD) [PMID 16189514, 25416956, 33961781]; NAV3 (BioGRID) [PMID 33961781].
ING5 interacts with NEDD1 (IntAct/BioGRID) [PMID 26496610]; NOS1AP (BioGRID) [PMID 33961781]; NUCKS1 (BioGRID) [PMID 35271311]; NXF1 (BioGRID) [PMID 22658674]; ODF2 (IntAct/BioGRID) [PMID 32296183]; OIP5 (BioGRID) [PMID 27270040]; PARP2 (IntAct) [PMID 21812934]; PCM1 (IntAct/BioGRID/HPRD) [PMID 16189514, 33961781]; PCNT (BioGRID) [PMID 33961781]; PMF1 (IntAct/BioGRID) [PMID 24981860]; PRMT5 (IntAct/BioGRID) [PMID 23455924]; RCOR3 (IntAct/BioGRID) [PMID 32296183]; RET (BioGRID) [PMID 16189514, 33961781]; RUVBL1 (BioGRID) [PMID 33961781]; SMARCE1 (IntAct/BioGRID) [PMID 25416956]; SPRED1 (IntAct) [PMID 32814053]; SSRP1 (BioGRID) [PMID 35271311]; SUOX (IntAct/BioGRID) [PMID 32296183]; TADA3 (BIND/IntAct/BioGRID/HPRD) [PMID 15383276]; TAF1D (IntAct/BioGRID) [PMID 21900206]; THAP6 (IntAct/BioGRID) [PMID 32296183]; TP53 (BIND/BioGRID/HPRD) [PMID 12750254, 17954561, 21177815]; TRAF4 (BioGRID) [PMID 33961781]; TRIM25 (BioGRID) [PMID 29117863]; TRIML2 (IntAct/BioGRID) [PMID 32296183].
ING5 interacts with TRRAP (BioGRID) [PMID 33961781]; TUFT1 (BioGRID) [PMID 33961781]; VAMP5 (IntAct/BioGRID) [PMID 30833792]; VIM (BIND/IntAct/BioGRID/HPRD) [PMID 15383276]; VPS72 (BioGRID) [PMID 33961781]; WASF1 (IntAct/BioGRID) [PMID 32296183]; WDR43 (BioGRID) [PMID 33961781]; WFS1 (IntAct) [PMID 32814053]; YEATS4 (BioGRID) [PMID 33961781].
ING5 is affected by zinc(2+) (IntAct) [PMID 14681455, 16387653, 22144582].
ING5 is in a complex with BRD1 (IntAct/CORUM) [PMID 14681455, 16387653, 18794358, 24633655]; BRPF1 (IntAct/CORUM) [PMID 14681455, 16387653, 18794358, 24633655]; BRPF3 (IntAct/CORUM) [PMID 14681455, 16387653, 18794358, 24633655]; JADE1 (IntAct/CORUM) [PMID 14681455, 16387653, 22144582]; JADE2 (IntAct/CORUM) [PMID 14681455, 16387653, 22144582]; JADE3 (IntAct/CORUM) [PMID 14681455, 16387653, 22144582]; KAT6A (IntAct/CORUM) [PMID 14681455, 16387653, 18794358, 24633655]; KAT6B (IntAct/CORUM) [PMID 14681455, 16387653, 18794358]; KAT7 (IntAct/CORUM) [PMID 14681455, 16387653, 22144582]; MEAF6 (IntAct/CORUM) [PMID 14681455, 16387653, 18794358, 22144582, 24633655].